Organism: Drosophila melanogaster
Source: Alliance of Genome Resources curated wild-type expression

Genes expressed here (2):
- Gr33a (Gustatory receptor 33a): (third instar larval stage, in situ reporter) PMID:27555807
- Gr66a (Gustatory receptor 66a): (third instar larval stage, in situ reporter) PMID:27555807

Structure: gustatory receptor neuron C4 of the terminal organ distal group
Larval gustatory receptor neuron of the terminal organ distal group. It has a cell body in the terminal organ ganglion and innervates pit sensillum T5 of the terminal organ distal group (Rist and Thum, 2017). There is one of these cells per hemisphere and it expresses Gr33a, Gr66a, Gr39a.b and Gr59d (Kwon et al., 2011).
Identifier: FBbt:00047458
Parent terms: is a gustatory receptor neuron of terminal organ distal group
